# Eed (embryonic ectoderm development)

Organism: Mus musculus
Source: ChIP-Atlas target genes
Method: ChIP-seq peaks within 1 kb of the transcription start site, averaged over public experiments; at most 1,000 genes are listed

Genes ranked by mean peak score (1000):
Sspn, Asmt, Ikzf3, Nkx2-4, Tlx2, Bmi1, Trank1, 2810459M11Rik, Gm3739, Foxe3, Sfi1, Trp73, Nr5a1, Cdk5r2, Gm2237, Gm13889, Bmp6, D430041D05Rik, Map3k21, Gm3752, Foxd1, Tlcd4, Hoxd13, Paqr9, Shisa6,
Foxi3, H2-T7, Pde8a, Foxe1, Fam43b, Aldh1a2, Foxd2, Tal1, Gm3667, Ankrd34b, Tbx21, Grb10, Sowaha, Cabp7, Nfix, Sgk3, Wnt5b, Rasd2, Homer2, Nbl1, Gbx1, Cacna1c, Lingo1, Klf14, Prdm6,
Kcnk12, Ca7, Slc6a20a, Dux, C1ql1, Pitpnm3, Plxna4, Slc35d3, Begain, Sox30, Tbc1d30, Doc2b, Rtn4rl1, Trim2, Plxnd1, Mafa, Slc30a3, Nwd2, Sox18, Adamts2, Grm4, Shisa3, Tcf24, Reln, 1110032F04Rik,
Ank1, Tfap2e, Snap91, Gabbr2, Lrrc10b, Shisa9, Kcng3, 2610042L04Rik, Gpr88, Gpr25, Kcnd3, Tpbgl, Bean1, Cdh22, Ap1b1, Npr1, Nptxr, Crybg1, Fstl4, Hoxa4, Wnt7a, Bhlhe22, Stk32c, Maf, Bnc1,
Tmem178, Coch, Nfia, Dlgap2, Lhx2, St8sia6, Cgas, Ppm1e, Gsc2, Ltk, Hdgfl3, Gnal, Tafa2, Anks1b, Slc4a4, Gsg1l, Gm3264, Ptprt, Gabra5, Fgf3, Emilin3, Kcna3, Runx3, Pfdn4, Oasl1,
Atoh8, Sema5b, Hoxd1, Disc1, Sel1l3, Slc41a2, Ptger3, Tox2, Rbfox3, Adrb1, Lrrc75b, Entrep2, Pparg, Gnas, Gata5, Fbll1, Ntn4, Foxc2, Ascl1, Tcfl5, Eya2, Cnih3, Adgra2, Ptpru, Pou3f1,
Zfp804a, Ptf1a, Kbtbd13, Rbm46, Brsk2, Plxnc1, Pappa, Efcc1, Adcy8, Tmem74b, Rhbdl3, Rassf5, Prtg, Lmo2, Hcn4, Tmem271rt, Rasgef1a, Mcidas, Jakmip3, Astn2, Slc9a2, Nptx1, Dgki, Sypl2, Slc24a4,
C1ql2, Cacna1i, Dipk1c, Cxcr4, Syt2, Cnnm1, Ssbp2, Alkal2, Dlk1, Ikzf1, Adamts8, Fgf8, Trpc3, Prok2, Gpr176, Nefh, Adamtsl3, Colgalt2, Irf2, Wnt4, Fam78a, Cnr1, H2-Q9, H2-Q7, Npas2,
Kcnk13, Cebpa, Zar1, Sez6, Zfpm2, Shisal1, H2-K1, Alx3, Cpeb1, Slc35f3, Plk5, Zeb2, Smim32, Aqp5, Fgfr3, Crhr1, Pabpc1l2b, Cachd1, Rgs9bp, Adra2c, Barx2, Vstm2b, Insm2, Asic2, Adra1d,
Grm6, Runx1t1, Gsc, Cbfa2t3, Neurod2, Ddx43, Dchs1, Ihh, Hand2, Zfp385b, Man1c1, Meioc, Pygo1, Zeb1, Rnf228, Gm10406, Chrm3, She, Prkg2, Rtn4r, Fbn2, Ngef, Ffar4, Cxcl12, Cacng4,
Nog, Cyp24a1, Oprd1, Ret, Hoxd3, Hoxa13, Ildr2, Obscn, Nell2, Inhbb, Barhl2, Kcnj4, Hoxd9, Pde3b, Hs6st3, Zdbf2, Tafa5, Hs3st3a1, Hes5, Insyn1, Egr4, H2-Q10, Nr2f1, Hoxd8, Gsx2,
Slc2a13, Dnaja4, Dlc1, Efna5, Hrk, Emx1, Prex2, Tmem163, Sobp, Kif26b, Hspa2, Hs3st4, Fibcd1, Asic1, Slco3a1, Nrg2, Zbtb16, Gm266, Nell1, Pabpc1l2a, Mdga1, Abhd15, Rrs1, Tmeff2, Insm1,
Chst2, Ralyl, Fbn1, Camk2b, Bhlhe23, Fam78b, Mroh5, Avpr1a, Rspo1, Kcnk9, Nav2, Foxl1, Ttbk1, Adam12, Ripply2, Gja3, Zdhhc14, En2, Slc7a2, Rgs7bp, Fgf18, Tmem132b, Megf11, Prr35, Fgf2,
Syndig1, Rnf217, Tmem121b, Fignl2, Esrrb, 2510009E07Rik, Dtna, Garem2, 3110082J24Rik, Ube2ql1, Kctd12, Ankrd63, Trhde, Efhd1, Hoxc13, Bmper, Ajap1, Ovol1, Peg12, Lypd6b, Lrrc7, Slc26a4, Rap1gap2, Gpr27, Nefl,
Wnt2b, Npr3, Adcy5, Wrap73, Pth1r, Kcnma1, Sp8, Septin3, Olig1, Nrg3, Mmp15, Bicc1, Ltbp2, Rnf130, Zbtb7c, Flt4, Dock3, Trim67, Mfsd2a, Fgf12, Pkdcc, Ak5, Nat8l, Nfatc1, Foxp1,
Shox2, Myrip, Neurog1, Kcna2, Prmt8, Htra4, Gcgr, Frrs1l, Pcdhac2, Hoxd11, Eml6, Csmd1, Kl, Hcn2, Nsg1, Phf24, Neto1, Rprml, Pak6, Grid1, Zfp469, Kcnc4, Gp1bb, Frat1, Ndrg4,
Lrrc38, Kcnq5, Hs3st6, BC034090, Hspa1a, Foxf2, Lox, Nbea, Fzd3, Rgs10, Irf5, Pcsk5, Kcnk2, Scube1, Cdkn1c, Lhx6, Igdcc3, Rgs6, Slc6a4, Htra1, H2-L, H2-D1, Tmem150c, Sfrp5, Dtx4,
Cacna1g, Adgrb2, Mnx1, Grid2, Mdga2, Ptch1, Slc60a1, Sox1, Vsx1, Galnt14, Dio3, Kcng2, Hspa1b, Sgcz, Kcnq2, Inafm2, Prrx2, C2cd4d, Tacstd2, Gm3411, Adamts17, Ppm1l, Htr7, Gpr150, Fam174b,
Satb1, Hspa1l, Apba2, Dsp, Syt6, Hmx3, Galnt16, Syt12, Emx2, Twist1, Ebf4, Rims2, Spag6, Ccdc3, Vopp1, Grin2c, Btg3, Slc6a2, Tmem200b, Foxo6, Cpne7, Wnk2, Gm3005, H60b, Piezo2,
Alx4, Cyp26a1, Irx4, Rassf10, Sidt1, Grem1, Enpp1, Sox10, Rgl1, Kcnk15, Otop1, Or2i1, Bhlha9, Gnai1, Col19a1, Creb5, Emilin2, Lhfp, Onecut3, Rbm20, Spon1, Chsy3, Gm13285, Epha5, Ntm,
Prss12, Pag1, Fam181b, B3gat2, Kctd8, Cacnb2, Galnt3, Cpd, Cdkn2c, Snph, Rims4, H2-Q1, Dok6, Ankrd27, Tril, Clcf1, Dab1, Scn5a, Fat3, Nos1ap, Dscam, Esrrg, Gucy2e, Tmod1, Fgf13,
Slc1a2, Fzd2, Ntrk1, Mypop, Sall3, Iffo2, Sfmbt1, Glis3, Bmp3, Ntng1, Fgf5, Sdk2, Rnf150, Elfn1, Rbp4, Npas3, Cpne2, Foxd4, Hs3st2, Npy, Maml3, Gm13290, Gm13289, Fras1, Cdc20b,
Tbx18, Cacna2d2, Irx1, Neto2, Slc22a21, Scn4b, Caln1, Elf4, Lrrfip1, Sim2, Crtc3, Vav3, Fndc5, Popdc3, Mtcl2, Dlk2, Thrb, Smad6, Flt1, Cdx1, Ndnf, Kcnq4, Gfra4, Foxq1, Fgf16,
Irx5, Adcy1, Pkp1, Nkx1-1, Ntrk2, Ica1l, Aff3, D930020B18Rik, Spns2, Nos2, Nol4l, Gm11837, Fam20c, Dmrta1, Ppp1r1b, Slc24a3, Flt3, Kcna7, Fat4, Zfp800, Rasgrf1, Ier5, Nkd1, Hecw2, Wnt9b,
Tent5c, Slc8a3, Galnt17, Ssh2, Dmbx1, Aebp1, Col12a1, Cdk14, Tmem229a, Ankrd33b, Kcng1, Dpysl4, Msx3, Foxb2, Faxc, Adra2a, Prkcb, Crmp1, Sox7, St6gal2, Frzb, Nhsl2, Gjb2, Glrb, Grin3a,
Sdc3, Syn2, Tbr1, Lmo1, Cobll1, Slc25a21, Celsr2, Parp8, Fam163a, Cacna1h, Alx1, Col27a1, Tmem135, Slc45a3, Plppr5, Dact1, Hjurp, A730008H23Rik, Atp10a, Fli1, Dock10, Fmnl1, Hs3st5, Osbpl6, Rflnb,
Tll1, C2cd4a, Mixl1, Fjx1, Sim1, Ccno, Kdr, Pou4f2, Wscd1, Clec2l, Slc6a17, Hsf5, Ptprm, Pax8, Twist2, Kcna6, Gab2, Pxdc1, Mmp24, H2-T13, Stox2, Lfng, Pde10a, Zbtb46, Jph1,
Erbb4, Erfl, Necab2, Nt5c2, Ina, Vwa2, 6430548M08Rik, Dmrt2, Siah2, Prr18, Grm8, Gcnt4, Gm10710, Sez6l, Sema7a, Foxl2, Trio, Pfkfb3, Nacc2, Klrg2, Dlx3, Svep1, Cacna2d1, Mmp17, Rasgrf2,
Lrp3, Ca10, Ppp2r5a, Dchs2, Tdrd6, Fgf15, B3gat1, Fhdc1, Kcnk4, Dusp8, Dusp26, Hmga2, Specc1, Nol4, Crabp1, Gpr50, Tmem114, Shisa8, Prkar2a, Foxd3, Cacnb4, Wt1, Vash2, Pde8b, Npnt,
P2ry1, Ism1, Wnt11, Shisal2a, Coro2a, Fem1al, Atp1b2, Sfrp1, Glis1, Fst, Dpf3, Ebf1, B4galnt2, Ppp3cc, Plagl1, Cdh8, Larp1b, Pom121l2, Arhgef26, Epha7, Htr6, Drd5, Rerg, Mrc2, Wnt3a,
Unc5d, Ube2j1, Dbndd2, Kcnb2, Flnc, Ephx4, Bcan, Amer2, En1, Osmr, Wnt9a, Oxtr, Gxylt2, Cyp1b1, Slc30a10, Tmem132e, Tpm1, Slit3, Rgmb, Cpm, Six2, Htr5b, Arhgef7, Clstn2, Lingo2,
Nrxn1, Tmem229b, Ascl2, Slc6a11, Entrep1, Parp12, Fzd9, Sgpp1, Jph3, Dock8, Smarcd3, Pdzrn3, Adap2, Cabp1, Ache, Kcnk6, Snx25, Efnb2, Camk4, Grk5, Trim47, Notum, Eya4, Tmtc1, Rax,
Kctd1, C1ql3, Sptbn2, Barhl1, Arg2, Vegfc, Tgfbr3, Pard3b, Cd14, Slc30a4, Dscaml1, Dmrt1, Fut4, Chrna4, Stk39, Slc18a3, Pdzrn4, St8sia5, Asxl3, Gm3500, Hoxc8, Agap2, Sstr1, Stxbp5, Prrt4,
Samd5, Cracdl, Tmem132d, Ripk4, Pax1, Syne2, Atp6v1c2, Sgpp2, Gas1, Dynlt2a2, Dynlt2a3, Sox11, Igfbp3, Igfbp5, Znrf4, Zfhx4, Sox6, Adamts5, Atp8b1, Smim43, Reep1, Pknox2, Rasef, T, Ephb1,
1600014C10Rik, Cd83, Tnxb, Ptpn5, Col8a2, Runx2, Rab20, Lrrk1, Heg1, Neurog2, Col4a2, Col4a1, Sertad4, Neurl1b, Tspan18, Cacna1b, Rab11fip4, Tmem200a, Ryr2, Megf6, Tigd5, Sv2c, Klhdc8a, Eef1d, Lmx1a,
Penk, Zswim6, Lonrf3, Cdx2, Fam131b, Man1a, Adamts18, Aff2, Cdc50b, Podn, Skor1, Elfn2, Gjc1, Hoxc12, Negr1, Chn2, Sntb1, Zfp703, Tmem117, Zic2, Mfsd6, Pogk, Irak3, Slc35f1, Adra2b,
Dennd5b, Kcnq3, Itpripl2, Adgrg6, Six1, Elovl4, Bmp2, Map3k5, Tmcc3, Slc47a2, Sh3rf3, Sack1f, Slc22a3, Abtb3, Nefm, Gpr63, Slc44a5, Sphk1, Rhobtb1, A930033H14Rik, Sncaip, Cadps2, Ghsr, Gng4, Bend7,
Klhl29, Ntn1, Tox3, Cxcl14, Ror1, Vsx2, P4ha2, Stac2, Npbwr1, Frmd5, Tub, Dnajb3, Gad1, Ppp2r2c, Adgrl3, Nkd2, Dlgap1, Mfhas1, Gm3636, St8sia2, P3h2, Klhl23, Pde5a, Tiam2, Cdh11,
Chd3, Papss2, Lats2, Igfbpl1, Adcy2, Mesp1, Hhex, Tbx1, Rai1, Ripor2, Ptx3, Sytl2, Nptx2, Col26a1, Slc22a15, Myo5b, Synm, Marveld3, Chst11, Lrp2, Ncs1, Olig3, Gpc5, Cdh2, Msc,
Lingo3, Arsb, Zfp853, Dnajc6, Clmp, Fgfr2, Pou3f2, Chst1, Ubtd2, Plcl2, Rhobtb3, Greb1l, Fam171b, Ucn, Gpr45, Megf9, Lpar3, Syt10, Lhfpl3, Dlx6, Cdh13, Aatk, Rftn1, Lonrf2, Gm3488
